Organism: Schizosaccharomyces pombe
Source: PomBase single-locus phenotype annotations

Genes whose perturbation gives this phenotype (1):
- pma1 (P3-type proton ATPase Pma1): pma1-1 (amino_acid_mutation, Not assayed or wild type, cell growth assay) PMID:2832071

Phenotype: normal growth on trichodermin
A phenotype in which vegetative cell population growth is normal (i.e. indistinguishable from wild type) in a medium containing trichodermin.
Identifier: FYPO:0001436
Synonyms: normal cell population growth in presence of trichodermin; normal cell population growth on trichodermin; normal vegetative cell population growth on trichodermin
Parent terms: is a normal vegetative cell population growth
